Organism: Xenopus laevis
Source: Alliance of Genome Resources disease annotations
Evidence codes: IEA electronic annotation

Associated genes (2):
- huwe1.L (HECT, UBA and WWE domain containing E3 ubiquitin protein ligase 1 L homeolog): implicated via orthology, IEA based on HUWE1 (Hsa)
- huwe1.S (HECT, UBA and WWE domain containing E3 ubiquitin protein ligase 1 S homeolog): implicated via orthology, IEA based on HUWE1 (Hsa)

Disease: syndromic X-linked intellectual disability Turner type
A syndromic X-linked intellectual disability characterized by moderate to severe intellectual deficit in boys and moderate intellectual deficit in girls, macrocephaly, and holoprosencephaly present in some cases that has material basis in mutation in the HUWE1 gene on chromosome Xp11.22.
Identifier: DOID:0060811
Synonyms: Brooks-Wisniewski-Brown syndrome; HUWE1-related condition; JMS; Juberg-Marsidi mental retardation syndrome; Juberg-Marsidi syndrome; mental retardation and macrocephaly syndrome
Parent terms: is a syndromic X-linked intellectual disability; is a X-linked recessive disease; is a syndrome; is a Facies; is a Macrocephaly; is a Growth Disorders; is a Muscle Spasticity
